FBLN2
Homo sapiens, miEAA, NPInter mature

microRNAs (2):
hsa-miR-1292-5p, hsa-miR-593-3p
